Relations of Homo sapiens C20orf96 in curated interaction databases, through Pathway Commons

C20orf96 interacts with ALOXE3 (BioGRID) [PMID 26186194]; BCKDK (BioGRID) [PMID 33961781]; CAMK2B (BioGRID) [PMID 33961781]; CFAP74 (IntAct/BioGRID) [PMID 28514442]; DARS2 (BioGRID) [PMID 33961781]; GATB (BioGRID) [PMID 33961781]; HSPA8 (IntAct/BioGRID) [PMID 28514442]; PCCA (BioGRID) [PMID 33961781]; PRORP (BioGRID) [PMID 33961781]; PTCD1 (BioGRID) [PMID 33961781]; RSAD1 (BioGRID) [PMID 33961781]; TARS2 (BioGRID) [PMID 33961781]; TRAF3IP1 (IntAct) [PMID 31413325]; TYW5 (BioGRID) [PMID 26186194]; VWA8 (BioGRID) [PMID 33961781].